M13.15 Gene transcription
Homo sapiens, BloodGen3 blood transcription modules

Module aggregate: A32
Method: co-expression across 16 blood transcriptome conditions

Genes (76):
- MAP1S (microtubule associated protein 1S)
- ALDH3B1 (aldehyde dehydrogenase 3 family member B1)
- OGFR (opioid growth factor receptor)
- TRPC4AP (transient receptor potential cation channel subfamily C member 4 associated protein)
- DNM2 (dynamin 2)
- FLII (FLII actin remodeling protein)
- XKR8 (XK related 8)
- GNAI2 (G protein subunit alpha i2)
- ATXN7L3 (ataxin 7 like 3)
- APLP2 (amyloid beta precursor like protein 2)
- CNOT3 (CCR4-NOT transcription complex subunit 3)
- CAPZB (capping actin protein of muscle Z-line subunit beta)
- MRTFA (myocardin related transcription factor A)
- CALCOCO1 (calcium binding and coiled-coil domain 1)
- STK10 (serine/threonine kinase 10)
- TOLLIP (toll interacting protein)
- UNC93B1 (unc-93B1 regulator of TLR signaling)
- CNPY3 (canopy FGF signaling regulator 3)
- MGAT1 (alpha-1,3-mannosyl-glycoprotein 2-beta-N-acetylglucosaminyltransferase)
- UBA1 (ubiquitin like modifier activating enzyme 1)
- PKM (pyruvate kinase M1/2)
- ARSD (arylsulfatase D)
- ZSWIM8 (zinc finger SWIM-type containing 8)
- RNF40 (ring finger protein 40)
- RHBDD2 (rhomboid domain containing 2)
- GDI1 (GDP dissociation inhibitor 1)
- PTPN6 (protein tyrosine phosphatase non-receptor type 6)
- HSPA1L (heat shock protein family A (Hsp70) member 1 like)
- DEDD (death effector domain containing)
- GMIP (GEM interacting protein)
- PAM16 (presequence translocase associated motor 16)
- PPP1R14B (protein phosphatase 1 regulatory inhibitor subunit 14B)
- MLL4
- MLF2 (myeloid leukemia factor 2)
- MID1IP1 (MID1 interacting protein 1)
- SYTL3 (synaptotagmin like 3)
- ABHD16A (abhydrolase domain containing 16A, phospholipase)
- NR1H2 (nuclear receptor subfamily 1 group H member 2)
- RALY (RALY heterogeneous nuclear ribonucleoprotein)
- PLEKHM1 (pleckstrin homology and RUN domain containing M1)
- MYH9 (myosin heavy chain 9)
- RABAC1 (Rab acceptor 1)
- HS1BP3 (HCLS1 binding protein 3)
- VPS37B (VPS37B subunit of ESCRT-I)
- MED12 (mediator complex subunit 12)
- MGRN1 (mahogunin ring finger 1)
- GNG5 (G protein subunit gamma 5)
- RENBP (renin binding protein)
- CHMP1A (charged multivesicular body protein 1A)
- GRK6 (G protein-coupled receptor kinase 6)
- IP6K1 (inositol hexakisphosphate kinase 1)
- PACS1 (phosphofurin acidic cluster sorting protein 1)
- KIAA2013 (KIAA2013)
- MAP3K11 (mitogen-activated protein kinase kinase kinase 11)
- TRIOBP (TRIO and F-actin binding protein)
- RAB43 (RAB43, member RAS oncogene family)
- DGCR2 (DiGeorge syndrome critical region gene 2)
- PTK2B (protein tyrosine kinase 2 beta)
- UPF1 (UPF1 RNA helicase and ATPase)
- SIPA1 (signal-induced proliferation-associated 1)
- KHNYN (KH and NYN domain containing)
- POLR2A (RNA polymerase II subunit A)
- SCYL1 (SCY1 like pseudokinase 1)
- RAP1GAP2 (RAP1 GTPase activating protein 2)
- RAB27A (RAB27A, member RAS oncogene family)
- ATG2A (autophagy related 2A)
- MYO9B (myosin IXB)
- FHOD1 (formin homology 2 domain containing 1)
- TRAPPC14 (trafficking protein particle complex subunit 14)
- RBCK1 (RANBP2-type and C3HC4-type zinc finger containing 1)
- EGLN2 (egl-9 family hypoxia inducible factor 2)
- KIAA0319L (KIAA0319 like)
- DBNL (drebrin like)
- SP2 (Sp2 transcription factor)
- PPP1R10 (protein phosphatase 1 regulatory subunit 10)
- TSC22D4 (TSC22 domain family member 4)
